# establishment or maintenance of bipolar cell polarity

Organism: Candidozyma auris
Source: Gene Ontology annotations
Aspect: biological process
Evidence codes: IEA electronic annotation

Any cellular process that results in the specification, formation or maintenance of a bipolar intracellular organization or cell growth patterns.

Genes annotated directly (2):
- B9J08_000417: acts upstream of or within, IEA
- B9J08_003471: acts upstream of or within, IEA

Identifier: GO:0061245
Parent terms: is a establishment or maintenance of cell polarity
